# PMC3285188-pone.0031887.s002.xls-IF up-Unnamed 1

Organism: Homo sapiens
Source: Enrichr library Rummagene signatures
Set type: gene sets mined from supplementary tables of open-access papers
Resource: https://rummagene.com/

Labelled up (400):
PHF23, MS4A4A, TLR8, P3H2, CPM, CMKLR1, TMEM127, KIR2DL1, MS4A6E, SH3TC1, HLA-DRB5, CEBPD, NOTCH2, SERPINA1, CLMN, MTMR11, DDX19A, CTNND1, SLC24A4, FES, PRKCD, VSIG4, LGR6, SECTM1, MACF1,
TCF7L2, GAB1, LYAR, KIR2DS2, ANXA1, KIR2DS3, ZNF703, SOS1, CD163, ATP6V1C1, AGK, ARHGAP26, CCR2, CHST12, HLA-DRB1, RPH3AL, KLF6, KIR3DP1, S100A10, FCRL3, USP46, KIR2DS4, TFEC, NLN, INPP5D,
CD93, ZNF697, FGR, PALLD, TMEM176B, KIR2DS5, FGD6, NRG1, LILRA3, SIRAL2, ENPP4, KCTD15, HMOX1, HLA-DRB4, SLITRK4, JAK2, PLAAT3, CNIH4, FBXO6, LOXL3, CHST11, MYBL1, SULT1A4, CFP, CPNE8,
DUSP1, GRN, KIR2DL2, TGM2, PRF1, EHBP1L1, RGS3, SNAP23, NPFF, NCEH1, ZEB2, TTL, PLXDC2, RETSAT, VCAN, ADAM15, SULT1A1, RUNX3, TSHZ3, DUSP6, OSCAR, TOR4A, LILRA6, TPPP3, ATG7,
CD36, RTN1, WWP2, CXCR6, SLAMF8, SS18, QKI, CD86, MS4A7, TRPM2, LILRB2, STX11, GBP5, DNAJC1, P2RY2, SAMD3, ALDH3B1, ALDH1A1, ETNK1, SLFN12, KIR2DL5A, MT1X, SRD5A1, ZFP57, SYT11,
TMEM176A, SULT1A2, DNAJC18, WARS1, ODAD3, CD300LF, KMO, KIR3DL1, CALHM2, KIR3DS1, RASSF4, APOBEC3B, RNASE6, CALML4, LILRA5, LILRB1, CIDEB, HCK, PECAM1, SIDT2, M6PR, KIR2DL5B, SPON2, GLIPR1, TNFAIP2,
KIF21A, FZD1, TBCD, ADA, PTGR3, SULF2, SLC16A1, SMAD1, MS4A4E, SASH1, TK2, IFNLR1, SRD5A3, GAS7, LILRB5, CEP78, NAGA, ASPHD2, LDLRAD3, DLG3, PTPN22, MAPKAPK3, SULT1A3, CES1P1, JAZF1,
TMEM63B, FLII, FZD2, GOLM1, PAPLN, CACNA2D3, ITGA4, TGFBR3, PATL2, SPN, MYO1G, GLB1L, HLA-DQB2, SMAD5, APOBEC3H, CCR5, SLC25A20, SIRPB1, SERAC1, PLA2G7, RMDN1, FCER1G, PRSS23, NHS, RBMS2,
CDK10, PEA15, HLA-DRB3, KIR2DL4, HLA-DMB, GIMAP4, SORT1, S1PR3, CYBB, RNASE4, SLC11A1, KIR2DP1, SLC37A2, PTPRM, APOBEC3F, ADAT3, F2R, BCAT1, MICAL2, CDC42EP3, MRPS10, C1QB, AGTRAP, F8, UNC93B1,
CTSB, USP10, ITGB2, FLVCR2, EPB41L3, MS4A6A, SPIDR, AGPAT4, ITGAX, ADAMTS5, SKAP2, LRRC25, CYTH4, CPD, NLK, BFSP1, KIR3DL2, FMO5, IL18R1, ZFHX3, LRP1, SLC6A12, DAPK1, PICALM, ATP6V0D1,
SHTN1, MLC1, GDE1, NPDC1, CDCA7, TBC1D8, CYRIA, ITPRIPL2, ANXA4, RHOC, TMEM144, FANCA, EOMES, CSF2RA, EIF4G3, GPBAR1, CALHM6, TOGARAM2, TAPBPL, CX3CR1, CD244, TNFRSF8, YPEL1, IRF5, LPAR1,
CDC7, TLR7, TLR5, PLOD1, TSEN15, GPR68, LATS2, SSR3, SH3BP2, TTYH3, C1QA, MS4A14, CD1D, SLC46A2, ASGR1, TNFSF13, SLAMF7, CHN2, CRTAP, HGF, TYMP, CLEC12B, TBXAS1, CCL5, MATK,
KIAA1671, MYCLP1, SLC8A1, NLRP2, LILRA1, MT2A, LTBR, VDAC1, MYOF, SIRPG, S1PR5, PIK3R3, VIM, VASH1, STIMATE, ANG, STAT6, CES1, APLP2, SLAMF6, ITPRIPL1, LARP4, DST, TTC38, MNDA,
SAMD4A, DNM2, KYNU, E2F2, DNAJB6, BPNT2, SH2D2A, SLFN12L, NLRP7, PIK3R5, HLA-DQB1, SCARB2, KIR3DL3, CEBPA, ADGRG1, CPT1A, GM2A, APOBEC3D, HNMT, PGRMC1, NBEAL2, WDFY1, CD300A, APOBEC3G, VIT,
FLNA, STAB1, FCRL5, RXRA, CGAS, PILRB, ZNF503, ITGAL, TNFRSF18, DRAM1, ACP2, USP28, MACROH2A1, ARRB1, MAP3K20, VMO1, FAM20C, CSF1R, CASP1, NADK, SLC43A3, CDH23, GFPT1, MCOLN2, HEATR9,
KCNE3, IL12RB2, PIK3AP1, NETO2, PAPSS2, SLC2A9, KNSTRN, PSAP, KIR2DL3, ATP2B4, NKG7, CTSC, PDZD11, LILRA2, SPTLC2, CYP1B1, KLF4, MOB3B, KIR2DS1, MYCL, PYHIN1, NPC1, LILRA4, ADAP2, TPP1

Study: PMC3285188
